Gene set: D425
Species: Homo sapiens
Database: Harmonizome dataset DepMap CRISPR Gene Dependency
Description: Medulloblastoma cell line (Cancer Dependency Map)
Link: https://depmap.org/portal/cell_line/ACH-001053
Set type: cell line
Association: gene-cell line associations by sensitivity of cell line to gene knockdown
Measurement: relative cell proliferation

Genes (907):
CLVS2 PAQR5 ENC1 LY6D COBLL1 PKDREJ C1QTNF7 MTCH1 TNFSF14 SLC29A3 ACOT8 CARHSP1 DMRT1 ACTL6B SPATA25 PHPT1 TREM2 ABCC8 MATN3 CXCR3 DNMBP XDH ANKRD29 CDKAL1 KCNH6
HLA-B C8G BLID FOXQ1 LY86 KLHL32 PAPSS2 MAGEA12 TEX2 BACE2 TASP1 ITGA4 TMEM202 SDCBP2 NEUROD1 SCRG1 EPHA7 PLD4 KCNG1 IFT70B SEC61A2 MAP2K6 TMEM115 IGFALS RAX2
FBXL7 FAT4 SCN2A CDH18 TLE2 TULP2 SMAD9 TENM4 SIRT5 FCN3 ZNF548 ZNF532 GPC6 GPR153 OSM TEKT1 SLC38A10 ZBTB49 B3GNT8 TAS2R4 INSC VXN OPCML DIO1 LINGO4
TCTN1 ALDH3A1 CIMIP2C MSI1 BARX2 P2RY12 CDHR4 PDZD7 KIAA1671 SHISAL2B ATP1A4 GPX2 SLC14A2 CEBPG ZNF160 TMED7 PTPRO CCBE1 SLC36A4 HACE1 SLC35F6 MYO5C PHYH PLBD2 CACNB4
SAT1 SNX5 TTC31 RALA SLC39A5 ECHDC2 CCKBR SFI1 NBR1 SMIM11 ZNF134 TAS2R1 ZBTB47 PPTC7 MSH4 UCK1 AGPAT1 TMEM63A FXYD2 EHD4 KLK8 DZIP1L ARL3 LRRC42 HCN3
PTX4 UGT1A1 MASP1 SLC10A7 NAT2 EFNA2 CYP19A1 DTD1 LIN28B LOXL2 FBXO3 AQP2 TJP3 GJC2 FKTN CAPN13 SCN3B ICAM5 GABRE ZSCAN29 PRRG3 CDK8 KRTAP19-4 OR6N1 JMY
FPR1 SYCE1L DXO CITED1 PLA2G7 GALNT4 LECT2 SLC35F2 PNMA5 NSUN6 NUAK1 OTX2 DPEP3 HACL1 LYPD2 EID2B OR52E4 ARHGEF18 RSPH3 BRINP2 PIGM RIN3 PODXL2 NOAZFP LONRF3
MAIP1 ASIC4 TTC22 CFAP161 COL27A1 HPS5 SLC47A1 PEG10 ULK1 ADGRA3 ENTPD7 HEYL KRT40 ZFP57 LRP1 SP5 VTI1A SSX2IP IGSF9B LRP8 MMP26 TMPRSS9 KRTAP19-6 HEXD ZNF35
SYNE1 TMPRSS7 IRS1 KDM5A MAP4 ACE ZMYM6 MARCKSL1 CHST6 CYBB HOMER2 TMEM143 SLC24A1 MPV17L RASGEF1B MAPK1IP1L NR2C2 ELK4 PRDX6 TMEM218 CREB3L4 MYO1B PIK3R2 ZNF398 MSRB2
JCAD ESYT2 FBXL5 HVCN1 DLGAP5 TMEM239 PLG ZNF747 ACE2 TSPAN7 CD3G GPRC5C IQCF2 NKAIN1 ACTR3C SPANXB1 CELA1 RCOR3 FAM120C ZNF536 ASCC1 SEMA6B CEP170 CRYGB DAPK2
GAN TRPV6 CARD9 CDKN1A IFRD2 NUMBL DENND4A FOXD3 CHCHD6 MID2 JSRP1 NETO1 XKR4 ALS2 BMPER ZNF726 MAGIX FZD8 AP1G1 ATP6V0A2 RTL8C GZMM KDM7A MFSD12 TULP1
FAM184A DENND2D KRT7 MAP3K3 PCGF6 HLA-E SLCO5A1 TENM1 TCF3 SLC25A36 ANKRD6 C9orf85 KRTAP19-1 SLC44A3 BHLHE23 AVPR2 TM4SF18 AP1M1 SLC26A11 GRIK3 SMIM15 GALNT15 CMKLR2 DPT PNLIPRP1
CPT2 ZFP69B OR6T1 PIM3 RHOXF2 C3orf22 LURAP1L CSHL1 GTF2I POU6F2 PAPSS1 SFTPC ZFHX2 TM9SF2 PI16 TAAR2 NXPH1 LUZP4 AFAP1L2 APAF1 MCIDAS YIPF2 OR9Q1 GABRB2 TEX29
SMIM8 AIM2 GPR31 ARMC3 IGF2BP3 GPATCH2L TMEM86A ACP1 BTN1A1 SAXO1 CHN2 GHRL CPN1 TBXAS1 OCLN MTUS1 LAPTM4B SP2 TRDN PRR15 DVL2 IBSP UBFD1 LCN10 AEBP2
PRSS3 RRBP1 POLL DSTYK MAST2 UBE2E1 KRT6A SAMD15 RSPO2 CD68 PLSCR4 PDHX TSTD1 SELE PI4K2A C5orf34 GUCY1A2 ASTN1 HS1BP3 NES CRIM1 SLA USF1 RAB11B WWC2
DUSP29 PAXX GPSM3 EXOC4 ABCG5 NUCB1 ENPP7 EPHB1 CHIT1 ASXL1 DMPK STAC2 IGSF8 CRISPLD1 GPT2 ZNF627 C15orf40 CPA2 GRK3 OR6V1 EEPD1 LEMD1 TPMT IZUMO3 CD38
SLC2A14 UBXN4 MCHR1 UNC13B VAPA BCL9 LZTS3 TDRD7 OTOL1 AMN1 MTCP1 CELF6 CXorf66 ZBTB46 CPLX3 COL2A1 SPG11 SH2B1 MICA LOXL3 CCRL2 PXDC1 ANKRD53 HSF4 CLEC4G
TG GAB2 TUSC3 SLC23A2 TM4SF4 CRB2 ZBTB44 TTC36 LHX3 ZYG11B OR2T12 PREP FGFR1OP2 RAB13 C2 EOLA1 MKRN1 SLC2A7 TAS2R38 DUSP19 RING1 SYT3 SH3BP2 SEPTIN9 MAB21L2
GPR119 MAD1L1 SFN MYOD1 HOOK3 NHLRC1 SLC10A2 IGSF22 NPM3 GNGT1 PITX3 TOM1 RASL10A SLC35D1 ODAD1 PPFIBP2 RPA4 KLF7 INHBC SRD5A1 SLC38A11 ZDHHC18 RHBDF2 SULT1A1 BRD1
KPNA5 KRTAP10-2 DMD FUT5 FZD10 CYP2F1 LINGO3 GOLGB1 SLC6A20 CCN2 KCNJ4 MATK PDE11A MARCKS HEPACAM NFIA ACSL1 TWF2 OR10G2 CDKL4 PRDM12 TLX2 IFNLR1 OGFOD3 TXNDC11
RIMS2 PMFBP1 FZD7 ITM2B LAIR2 FAM151A HS3ST2 MFSD6 FLT3LG PPP1R36 IL13RA2 CD99L2 ZBTB4 EFEMP2 PTH METTL25B ACOT7 IQGAP2 RAPGEFL1 UBAP2 RHBDL1 FOXH1 SAFB IDH2 CERKL
GIMAP8 F2R PEDS1 CDH23 NOS3 EZH2 SIRAL1 LIMA1 NRARP SPECC1 ZC3H12A CSF3R FBXO21 HS6ST3 PIGZ SIVA1 CDR2L CAPN11 PPP4R1 FNDC3A ALKAL2 GPER1 SLC40A1 CCDC182 PAGR1
JAML R3HCC1 TUBB3 DNAL1 BSCL2 MSI2 GLIPR1L1 TRIM14 PLA2G2F BAG2 CKM S1PR2 ZGRF1 NOTO MSANTD4 SLC49A4 PDE1C SUOX PCDHGA8 CD8A IL9 RYR2 DENND2B ZNF768 AXDND1
PXK E2F1 F2RL2 BCAS3 PBLD ANKRD30B PAK1 FTSJ1 MBOAT7 BSG ORM1 ZNF174 FBXO43 FURIN RBM3 JMJD7 G6PC2 CEP41 LRSAM1 SPATA13 TMEM129 IL24 ZW10 PCDH7 ERN1
TANC1 APOA4 AQP12B KCNC1 TMEM270 ZNF283 KLK10 TINAGL1 ADAMTSL5 CFAP36 MTSS1 MAPKAP1 IFNA7 PDLIM1 PRNP FAM110A ZYX RNF113B USP17L13 DNAH3 OR2H2 AKIRIN1 QSOX2 CBLL1 HTN3
SHISAL1 BMP8B GGACT MFAP2 PRODH PCDHA13 IER3IP1 FXR2 PARD3 PIN1 NRROS BMP6 TMED9 PKP1 RFFL COL1A2 ECT2L ALDH18A1 STAU1 ZFP1 RRAS SIM2 SEPTIN12 RAX SLPI
UBE3D ZBTB7A SIGLEC12 RRP36 MYBPHL SSR4 ZNF385A SLC25A41 C2CD4C WIZ CPE TPBG NHERF1 CCND3 H2BC1 TBC1D5 CDHR2 CAMK2G PRR3 PCDHB11 ATP5MC1 TNNT1 LGALSL ADCY3 BCOR
EIF4E1B CHD6 PPP1R1B INPP5A ADORA2B NXPE4 SYNE2 NCCRP1 PSME4 PLA2G6 FABP12 PTH2R TYSND1 ALOXE3 ANKRD17 SYNPO2L SPATA17 MAP3K4 NAA80 GPR50 ATF1 ZNF689 DACT2 ADGRL1 GPAA1
DEFB126 POU2F3 BEST4 OR2J3 EED ARID3B ZNF410 COG7 ANKRD23 SPMIP3 CTSH HLA-C DYRK1A JTB FGG CRY1 PHYHIP TTC21B CYP21A2 MOSPD1 CASZ1 NOX3 AKR1B15 IL34 ME1
CFAP300 TLE3 PTAR1 KIAA2013 RAP1A HYCC1 ATP5MGL NHLH1 DUOXA2 KCNA6 DCAKD JAKMIP1 SGPP2 MRO RNF151 SLC13A5 OR1L4 FBXL6 MFAP5 NENF VCF2 PRUNE2 RANGRF ACKR4 ITGA8
CSPG5 RHBDF1 ZNF711 OGA PCED1B ARMH3 CX3CR1 CLCN7 METTL5 DNAAF9 PLEKHG1 FZD5 ZNF526 SSX5 LTF MTAP TRMT2A LGALS9C KIF1C CLPS TFPT ZBTB3 AGRP SORCS2 CNOT7
RXRG LAMTOR5 FAIM UBXN6 TM6SF1 MAGED1 CSNK2A1 PFKFB2 SGSM3 TMEM38A SRGAP3 HELQ CSPP1 PRR5L GRM1 CLDND2 PKP3 SHBG GID4 EIF2AK1 SLC5A5 MRTFA SLC25A5 ZDHHC22 GOLGA6B
ASPHD2 IKBIP SLC22A1 ZNF460 SELL PRICKLE4 SLC29A1 NTN3 XCR1 PRR14L LRRTM3 DCP1B SLC2A13 ADCY10 VNN1 ACAN CCDC61 PI4KB KCND1 LRBA GDF11 CYB5R2 KIR2DL4 NMNAT3 KRTAP24-1
ECPAS SYNPO2 KDM6A HOXD3 MRTFB CTDSP1 SOCS2 PCDHGA4 KLK11 SCARF1 PHF2 OR1L3 CDH7 FAM24B OXCT1 ERP27 EIF4H ANKRD24 DGKZ KCNMB3 C16orf96 PLP2 TNN GOLGA5 KIF16B
ALKBH6 GPHA2 DRG1 CTXN1 TSPO HSD17B3 OR5D16 TMEM256 DHRS7 DRC8 IZUMO1 TTC5 TOGARAM2 MZF1 GLTPD2 TTN CEP131 DUSP12 CDKL1 CORO2B UTS2R PYCR1 CCDC160 RHOH ARHGAP24
FOXN1 OR2F2 ADAMTS8 SGIP1 ERMN C2CD2L LONRF1 PEF1 FOXL2 IL1RAPL2 PLXNA3 MAN1B1 PCDH12 KRT86 OR51G2 IQCF3 RS1 CRYBB1 TUBB2A CMKLR1 LYPD1 SLC35E2B TFE3 ILDR1 SLC1A3
HIKESHI TPP2 WDR90 MKLN1 P2RY2 CPED1 EPM2AIP1
